Organism: Homo sapiens
Source: ChEA3, GTEx co-expression library
Content: the 300 genes whose expression follows the factor's most closely across GTEx samples

Co-expressed genes (300):
CABP1, PTH2R, TBR1, CCK, FAM81A, TMEM52B, OLFM1, COL26A1, KCNS1, KCNV1, FAM163B, CTXN3, CAMK2A, MPPED1, LINGO1, CLCNKB, ATP6V0D2, HECW1, DLGAP1-AS4, CBLN2, LY86-AS1, CREG2, ENC1, LINC01007, NELL1,
SOHLH1, KCNC2, LRFN2, TAFA1, ATP6V1G3, KIF5A, CDH16, TMEM213, SMIM43, PRKAR1B, LINC00507, KCNJ1, PHF24, NLK, SMIM32, GABBR2, CAMK2N1, TESPA1, SLC12A3, TAFA2, TMEM174, R3HDM1, SLC4A9, AGBL4, C11orf87,
ANKRD24, RIMS3, RGS4, MGAT5B, CHN1, KCNAB2, SYN1, FXYD2, MCHR2, PTH1R, LMO4, ADGRA1, OR14I1, TMEM132D, HAPLN4, CACNG3, BHLHA9, LINC01361, RAB6B, EIF4E1B, KCNH3, SULT4A1, LINC01788, SLC17A7, FXYD7,
NRGN, PACSIN1, SLC22A2, SNCB, STX1A, PTPRO, PTPRD-DT, SLC22A8, DLGAP1, NCALD, LINC01476, OGDHL, FOXI1, ELAVL4, ATXN7L3, MIR124-2HG, YWHAH, KIAA1549L, LINC02217, ATRNL1, LINC01234, LINC00845, RAB3A, DLGAP2, DGKZ,
BRINP2, SLC22A11, DPF1, CLEC2L, NPM2, TMEM72, PAX2, KCTD16, PDXP, MAP1A, LIMK1, NANOS3, NPHS2, PTPRT, VSNL1, BSND, SYT13, NRG3, RPH3A, HTR3B, CALM3, PNMA8B, GRIN2A, C2CD4C, LINC00839,
SERPINI1, KCNN1, VSTM2A-OT1, GNG3, GAP43, FBXO41, HSD11B1L, RNF208, ATCAY, MIOX, NELL2, PTER, RTP1, KCNJ4, LRFN5, LINC01164, ELFN2, BRSK1, SLC22A6, SLITRK1, NEUROD6, CDK5R1, SNPH, DUSP9, PNMA6A,
LINC01721, SYN2, ZNF365, DBNDD1, SYT1, FREM3, RAB11FIP3, LRRTM4, CYS1, CDH9, CALHM1, MAPK10, RORB, KCNS2, LINC01874, GABRA3, PNMA3, C1orf216, HTR2A, GDAP1L1, C2orf80, DPP10, FRMPD4, ZDHHC22, KIF3C,
DOC2A, SLC6A17, LINC01168, LINC01020, KCNC4, DAGLA, ITPKA, CSMD1, PAK1, SEPTIN3, SYP, FAM120A2P, ADGRB2, MCF2L2, SHANK1, JPH3, PI4KA, CTNNA2, RIMKLA, ERC2, NCS1, SEPTIN5, NRSN2, TRPC7-AS2, AK5,
HTR1A, TAGLN3, GRIA3, SLC30A3, TOLLIP, MAP3K10, IDS, LINC02043, CRACDL, MCCD1, STK32C, KCNIP3, CAMK1G, SLC4A10, CHRM1, ACOT7, SCN3B, SCAMP5, GNB1, SLC6A13, RTN3, EPHX4, PIN1, ABHD8, OLFM3,
CYFIP2, SMIM10L2B, WSB2, ADCY1, RUNDC3A, SLC13A3, GRM2, FDX2, KCNIP4, TMEM246-AS1, ATP6V1A, TMEM207, GDA, CLEC18C, SVOP, CIT, ATP6V1H, RNF157, DNM1, HCN1, C1QL3, BBOX1, VSTM2A, CNTNAP2, IQSEC1,
BEND5, FOXG1, PDZK1, NAGPA, CNTNAP5, KIF1A, GRIN1, TTC9B, AJAP1, CEND1, NPTXR, VSTM2L, LINC01739, UNC5A, CACNG8, FAIM2, FSD1, PLPPR5, RAPGEF4, RXFP1, EPHA5, ATP6V1C1, GRM7, NSMF, BEX5,
NAT8, LINC01123, CACNG7, CLDN16, MYPOP, PGBD5, AQP6, SV2B, DMRT2, BTBD2, NECAB1, MCHR1, LINC02294, CHRNB2, CRYAA, PDZD4, AGAP3, SLC34A1, CDK14, CDK5, CASKIN1, AQP2, SYT3, LINC01331, HPRT1

Transcription factor: EMX1 (empty spiracles homeobox 1)
